Compound: BENPERIDOL
Species: Homo sapiens
Database: Probes & Drugs

Targets (34):
- HTR1A (5-hydroxytryptamine receptor 1A): cellular pActivity 6.78
- GABRG2 (gamma-aminobutyric acid type A receptor subunit gamma2): cellular pActivity 4.7
- HIF1A (hypoxia inducible factor 1 subunit alpha): biochemical pActivity 6.1
- CYP2D6 (cytochrome P450 family 2 subfamily D member 6 (gene/pseudogene)): biochemical pActivity 5.2
- DRD2 (dopamine receptor D2): antagonist; biochemical pActivity 10.57; drug target
- ADRA1A (adrenoceptor alpha 1A): cellular pActivity 7.15
- CHRM2 (cholinergic receptor muscarinic 2): cellular pActivity 5.58
- DRD3 (dopamine receptor D3): biochemical pActivity 8.28; cellular pActivity 9.54
- HTR2B (5-hydroxytryptamine receptor 2B): cellular pActivity 5.18
- MLNR (motilin receptor): biochemical pActivity 4.58
- DRD4 (dopamine receptor D4): antagonist; biochemical pActivity 10.18
- HRH3 (histamine receptor H3): biochemical pActivity 4.75
- ADRA2B (adrenoceptor alpha 2B): biochemical pActivity 6.07
- ADRA2A (adrenoceptor alpha 2A): cellular pActivity 4.72
- ADRB2 (adrenoceptor beta 2): biochemical pActivity 5.07
- OPRK1 (opioid receptor kappa 1): biochemical pActivity 5.94
- HTR2A (5-hydroxytryptamine receptor 2A): biochemical pActivity 8.69; cellular pActivity 6.92
- CHRM3 (cholinergic receptor muscarinic 3): biochemical pActivity 4.92
- GABRA1 (gamma-aminobutyric acid type A receptor subunit alpha1): cellular pActivity 4.7
- DRD1 (dopamine receptor D1): biochemical pActivity 5.39; cellular pActivity 5.12
- GABRA2 (gamma-aminobutyric acid type A receptor subunit alpha2): cellular pActivity 4.7
- ADRA2C (adrenoceptor alpha 2C): biochemical pActivity 5.72
- HRH1 (histamine receptor H1): biochemical pActivity 6.14
- LMNA (lamin A/C): biochemical pActivity 5.8
- SLC6A2 (solute carrier family 6 member 2): biochemical pActivity 4.92
- HTR2C (5-hydroxytryptamine receptor 2C): biochemical pActivity 4.89
- KCNH2 (potassium voltage-gated channel subfamily H member 2): biochemical pActivity 6.96
- PGR (progesterone receptor): biochemical pActivity 4.54
- SLC6A3 (solute carrier family 6 member 3): biochemical pActivity 4.96
- CHRM1 (cholinergic receptor muscarinic 1): biochemical pActivity 4.89
- ADRB1 (adrenoceptor beta 1): biochemical pActivity 5.07
- GABRB2 (gamma-aminobutyric acid type A receptor subunit beta2): cellular pActivity 4.7
- GHSR (growth hormone secretagogue receptor): biochemical pActivity 4.77
- AR (androgen receptor): biochemical pActivity 5.15
